TNFSF13 (Homo sapiens): relations recorded in MSigDB transcription factor motif sets

TNFSF13 has its expression controlled by ATF2; ELF1; ETS1; ETS2; HLF; LMO2; MAZ; MEF2A; MYOD1; NFIL3; OR5I1; RUNX1; SPI1; STAT6; TCF3.